Organism: Caenorhabditis elegans
Source: WormEnrichr library Phenotype AutoRIF
Set type: genes linked to the term through PubMed papers that mention both

Genes (52):
gst-4, ins-18, hsf-1, dkf-1, ribo-1, gpa-3, daf-16, stt-3, glp-4, skn-1, C53H9.2, sek-1, che-3, ctl-3, gpa-7, egl-1, let-363, Y47G6A.19, mtl-1, ptc-2, sod-5, act-2, dop-3, nmr-1, mtl-2,
W09C3.4, algn-7, unc-63, eat-4, lev-8, eak-7, gst-7, epg-7, lgg-1, unc-29, vep-1, rab-5, idhg-1, unc-47, rml-5, vha-19, dat-1, ced-13, hlh-30, Y47G6A.18, xol-1, F46C5.9, ptc-1, unc-50, hsp-16.2,
str-2, pdr-1

Gene list: lethal
